Organism: Drosophila melanogaster
Source: FlyBase phenotype annotations (phenotypic class, or the anatomical structure affected)

Genes whose perturbation gives this phenotype (4):
- wash (washout): wash<Δ185> (larval stage) PMID:25754639
- WDR79 (WD repeat domain 79): WDR79<MB10832> PMID:24149844
- coil (coilin): coil<199> PMID:19064913
- Parg (Poly(ADP-ribose) glycohydrolase): Parg<27.1> PMID:19229318

Phenotype: Cajal body
